Gene set: APP
Species: Homo sapiens
Database: Harmonizome dataset Pathway Commons Protein-Protein Interactions
Description: amyloid beta (A4) precursor protein. This gene encodes a cell surface receptor and transmembrane precursor protein that is cleaved by secretases to form a number of peptides. Some of these peptides are secreted and can bind to the acetyltransferase complex APBB1/TIP60 to promote transcriptional activation, while others form the protein basis of the amyloid plaques found in the brains of patients with Alzheimer disease. In addition, two of the peptides are antimicrobial peptides, having been shown to have bacteriocidal and antifungal activities. Mutations in this gene have been implicated in autosomal dominant Alzheimer disease and cerebroarterial amyloidosis (cerebral amyloid angiopathy). Multiple transcript variants encoding several different isoforms have been found for this gene. [provided by RefSeq, Aug 2014] (NCBI Entrez Gene Database, 351)
Link: http://www.ncbi.nlm.nih.gov/gene/351
Set type: interacting protein
Association: protein-protein associations from low-throughput or high-throughput protein-protein interaction data
Measurement: association by data aggregation

Genes (2031):
A2M, AAK1, AAMDC, ABCB7, ABCF1, ABHD10, ABHD11, ABL1, ABLIM1, ABR, ACAA2, ACAD10, ACAD11, ACBD4, ACBD6, ACHE, ACLY, ACO1, ACO2, ACSBG1, ACSL3, ACSL4, ACTB, ACTL6B, ACTL7A,
ACTL7B, ACTR1B, ACY1, ACYP1, ADAD2, ADAM10, ADAM17, ADAM9, ADAP2, ADARB1, ADAT2, ADD2, ADH4, ADH5, ADI1, ADRM1, AEBP2, AFAP1L2, AFG3L2, AGAP1, AGER, AGFG1, AGFG2, AGO4, AGPAT3,
AGR2, AGRN, AHDC1, AHSA1, AICDA, AIDA, AIFM3, AIMP1, AIMP2, AK1, AK4, AKAP1, AKNAD1, AKT1, AKT2, ALB, ALDH2, ALDH4A1, ALDH7A1, ALDH8A1, ALDOB, ALKBH7, ALOX5, AMOT, ANGPTL7,
ANKRA2, ANKRD13D, ANKRD39, ANKRD45, ANKRD50, ANKS1B, ANKS4B, ANKS6, ANKZF1, ANP32B, ANXA2, ANXA5, ANXA8, ANXA9, AP1M2, AP2A2, AP4S1, APBA1, APBA2, APBA3, APBB1, APBB2, APBB3, APEX1, APEX2,
APH1B, APLF, APLP1, APLP2, APOA1, APOBEC3G, APOE, APPBP2, APRT, ARAP1, ARCN1, AREG, ARF6, ARFGAP1, ARFGAP3, ARFIP2, ARGLU1, ARHGAP17, ARHGAP24, ARHGAP9, ARHGDIB, ARHGEF40, ARHGEF5, ARID3A, ARID3B,
ARL4C, ARL4D, ARL5A, ARL6IP6, ARL8B, ARMC1, ARMC7, ARMC9, ARMCX3, ARNT2, ARPC1B, ARPP19, ARRB1, ARRDC1, ART4, ASB6, ASCL3, ASGR1, ASMTL, ASPH, ASPSCR1, ASS1, ASXL1, ASXL2, ATAT1,
ATCAY, ATF2, ATF4, ATF6, ATG12, ATG13, ATG16L1, ATG7, ATL3, ATOSB, ATP5F1A, ATP5F1C, ATP5PD, ATP6V1E1, ATP6V1G1, ATPAF2, ATRAID, ATXN3, AURKA, AURKB, AVPI1, BACE1, BACE2, BAIAP2, BBX,
BCAP31, BCAR3, BCAT2, BCKDK, BCL11A, BCL2A1, BCL2L11, BCL2L13, BCL7C, BDH1, BDNF, BEGAIN, BEND2, BEND5, BET1L, BGN, BHMT2, BIK, BIN1, BKGD, BLMH, BLOC1S1, BLOC1S2, BLOC1S5, BLOC1S6,
BMPR1B, BMX, BNIP1, BOD1, BOLA1, BRD3, BRF1, BRME1, BRMS1, BRWD1, BSND, BTF3, BTK, BUD31, BYSL, C10orf88, C11orf52, C11orf71, C14orf93, C18ORF21, C19orf12, C19orf18, C19orf33, C1D, C1orf105,
C1orf115, C1orf174, C1orf35, C1orf87, C22orf46P, C3orf36, C3orf62, C4orf46, C5orf15, C6orf118, C8orf33, C9orf43, C9orf72, C9orf78, CAAP1, CACNA1C, CACNA1D, CACNA1F, CACNA1S, CACNB1, CACNB2, CACNG2, CACNG3, CALCOCO1, CALR,
CAMK1, CAMK1D, CAMKK1, CAMKK2, CAMKMT, CAMKV, CANX, CAPNS2, CAPRIN1, CAPSL, CARF, CARNMT1, CARS1, CASP3, CASP4, CASP6, CASP8, CASZ1, CAT, CAV1, CAVIN4, CBFA2T2, CBFB, CCDC106, CCDC107,
CCDC14, CCDC144NL, CCDC149, CCDC15, CCDC190, CCDC28B, CCDC33, CCDC40, CCDC59, CCDC60, CCDC88C, CCIN, CCL13, CCL26, CCNB1IP1, CCNB3, CCND3, CCNE2, CCNG1, CCNL1, CCSER2, CCT7, CCT8, CCZ1B, CD300LB,
CD300LF, CD36, CD58, CD74, CDC20, CDC25A, CDC37, CDC42EP4, CDC7, CDCA3, CDCA7, CDIPT, CDK1, CDK16, CDK17, CDK18, CDK2AP2, CDK3, CDK4, CDK5, CDK5R1, CDK7, CDKL2, CDKL3, CDKN1A,
CDKN2B, CDKN2D, CDPF1, CEACAM6, CELF1, CELF2, CELF4, CENPB, CENPI, CENPQ, CENPS, CENPT, CEP250, CEP57, CERK, CFAP298, CFAP299, CFAP53, CFDP1, CFHR2, CFL1, CGB8, CHAC2, CHAF1B, CHCHD6,
CHEK1, CHEK2, CHGB, CHID1, CHKA, CHLSN, CHMP3, CHRAC1, CHRNA7, CHTOP, CHURC1, CIAO1, CIAO3, CILK1, CINP, CIRBP, CISD2, CKAP4, CLASRP, CLDN16, CLDN20, CLDN3, CLEC2B, CLEC3B, CLIC3,
CLIP4, CLK3, CLP1, CLSTN1, CLU, CMAS, CMTM2, CMTM3, CNDP1, CNOT7, CNPY2, CNTN3, CNTN4, COA5, COASY, COIL, COL14A1, COL18A1, COL1A2, COL25A1, COL4A1, COL4A2, COL4A3, COL4A5, COL4A6,
COLEC12, COMMD2, COPB1, COPS5, COPS7B, COPZ1, COQ6, COX4I1, COX4I2, COX6A2, COXFA4, CPEB1, CPLX2, CRADD, CRHR2, CRIP2, CRYAB, CSAG1, CSNK1D, CSNK1E, CSNK1G1, CSNK1G2, CSNK2A1, CSRP1, CST2,
CSTF2, CTBP2, CTCF, CTF1, CTNNA1, CTNNB1, CTNND1, CTRB1, CTSB, CTSD, CUL3, CUL4B, CWC15, CWF19L2, CXCL14, CXCL16, CXXC4, CYB561D2, CYB5B, CYP20A1, DAB1, DAB2, DAPK2, DCAF7, DCDC2,
DCLK1, DCTN6, DCTPP1, DCUN1D2, DCX, DCXR, DDHD2, DDRGK1, DDX1, DDX10, DDX17, DDX18, DDX19B, DDX20, DDX42, DDX43, DDX47, DDX54, DDX55, DECR1, DECR2, DEDD, DEF6, DEFA6, DENND1C,
DENND6B, DEPTOR, DERL1, DFFB, DGCR6, DGCR8, DGLUCY, DGUOK, DHRS7B, DHRSX, DHX16, DHX58, DIDO1, DIMT1, DIO3, DIRAS1, DIXDC1, DLG4, DLGAP5, DLK2, DMD, DMKN, DMTN, DNAAF2, DNAH1,
DNAH14, DNAJB1, DNAJB11, DNAJB14, DNAJB6, DNAJC12, DNAJC19, DNAJC4, DNAJC8, DNALI1, DNM1, DNM2, DPCD, DPP3, DRAM1, DRAP1, DSC3, DSN1, DTD2, DTWD1, DUS3L, DUSP12, DUSP21, DUSP3, DUSP4,
DYNC1LI2, DYNLRB2, DYNLT1, DYRK1A, DYRK2, DZIP1L, E2F6, E2F8, EAF1, EBF4, EBP, ECH1, ECHDC1, ECHDC2, ECI1, ECI2, ECSIT, EEF1B2, EEPD1, EFHD2, EFS, EIF1, EIF1AX, EIF2A, EIF2B2,
EIF2B5, EIF2S2, EIF3F, EIF3G, EIF3M, EIF4E, EIF4E2, EIF5, EIF6, ELF2, ELK1, ELK3, EMC8, EME1, EMG1, ENKD1, ENO3, ENTR1, ENY2, EOGT, EPB41, EPB41L1, EPB41L2, EPB41L4A, EPB41L5,
EPHA2, EPHB4, EPS8L2, ERC1, ERG, ERH, ERLEC1, ERMN, ERVFRD-1, ESRRG, ETFB, ETHE1, ETNPPL, ETS1, ETV3, ETV4, ETV5, EVI2A, EXOC3, EXOC6, EXOSC1, EXOSC3, EXOSC7, F12, F9,
FAAH2, FAAP100, FAAP24, FAM114A2, FAM131C, FAM133B, FAM151A, FAM184A, FAM194C, FAM32A, FAM3A, FAM3B, FAM47B, FAM50A, FAM53A, FAM90A1, FANCI, FANCM, FBF1, FBLN1, FBXL2, FBXL7, FBXO38, FBXW9, FCGR3A,
FCHO1, FDX2, FEN1, FERMT2, FERMT3, FGF12, FGF16, FGFBP2, FGFR2, FHIP2B, FHL2, FIBP, FILIP1, FIP1L1, FIRRM, FITM1, FKBP1A, FKBP5, FKBPL, FLCN, FLOT1, FLOT2, FMNL1, FMNL2, FMNL3,
FN3KRP, FNDC3A, FOS, FOXI1, FOXJ2, FOXS1, FRMD8, FSAF1, FSD1L, FSIP1, FTSJ1, FUBP3, FUCA1, FUT8, FYCO1, FYN, G3BP1, GABARAPL2, GABPA, GABRA4, GADD45G, GADD45GIP1, GAGE1, GAK, GAL3ST1,
GALE, GALK1, GALNT12, GANAB, GAPDH, GAPDHS, GAS2, GATD1, GATD3, GBA2, GCC1, GEMIN8, GFAP, GGA1, GGA2, GGCT, GIMAP4, GIMAP5, GIMAP6, GIMAP8, GJB1, GLB1L, GLOD4, GLRX5, GNA12,
GNA15, GNAO1, GNAT2, GNAZ, GNB5, GNL2, GNLY, GNPTAB, GNRH2, GOLGA4, GOLM2, GORAB, GORASP2, GOSR1, GOSR2, GPAM, GPANK1, GPATCH1, GPC1, GPKOW, GPN2, GPR12, GPR3, GPR61, GPR78,
GPRASP3, GPT2, GRAMD4, GRB10, GRB2, GRHL2, GSDMB, GSK3A, GSK3B, GSN, GSPT2, GSTA1, GSTA3, GSTO1, GTF2E1, GTF2E2, GTF2F2, GTF3C6, GTPBP1, GTPBP8, GUCD1, GUCY1B1, GYG2, GYS1, H1-0,
H2AC19, H2AC21, H2AZ2, H2BC1, H2BC14, H2BC3, H4C6, HADH, HADHB, HAGH, HAPLN1, HAUS6, HAUS8, HAVCR2, HBD, HBG1, HBG2, HBS1L, HBZ, HCFC1R1, HCK, HDAC4, HDDC3, HELLS, HERPUD1,
HEYL, HGS, HIC2, HIGD2A, HIKESHI, HINT2, HINT3, HIRIP3, HK1, HLA-A, HLA-B, HLA-C, HMBOX1, HMBS, HMG20B, HMGB2, HMGB4, HMGCS2, HMOX2, HNRNPA1, HOMER2, HOMER3, HOXB7, HOXC6, HP1BP3,
HPGD, HS3ST1, HSD17B10, HSP90AA1, HSPA2, HSPA4, HSPA8, HSPA9, HSPB7, HSPBP1, HSPD1, HSPG2, HTRA2, HYCC2, HYPK, IARS1, IARS2, ICAM3, IDE, IDO1, IER3, IFI16, IFI6, IFIH1, IFIT3,
IFNA16, IFNA5, IFNA8, IFNW1, IFRD2, IFT38, IFT54, IFT81, IGBP1, IGF1R, IGSF10, IGSF6, IK, IKBIP, IL15, IL18RAP, IL1B, IL26, IL33R, IL7, ILRUN, IMP4, ING2, ING3, INIP,
INKA1, INKA2, INPP5B, INS, INTS12, INTS3, IPO4, IPO9, IQCH, IREB2, IRF2, IRGC, IRS1, ISL1, ISOC2, ITGA6, ITGB1BP1, ITGB3BP, ITM2A, ITM2B, JAGN1, JHY, JTB, JUN, KANSL2,
KAT5, KAT7, KCNAB1, KCNAB3, KCNE5, KCNIP4, KCNJ10, KCNJ5-AS1, KCNK5, KCNMB2, KCNN3, KCTD18, KIAA0513, KIAA0825, KIAA0930, KIAA1143, KIAA1191, KIF1B, KIF2C, KIF3A, KIF3B, KIF4A, KIFC1, KIFC3, KIR2DL3,
KISS1, KLC1, KLC2, KLC4, KLF12, KLF4, KLF6, KLF7, KLF8, KLHL32, KLK2, KLK6, KLK7, KLK9, KNG1, KPNA2, KPNA4, KPTN, KRABD5, KRAS, KRT36, KRTAP10-7, KRTCAP2, KYAT1, L3MBTL4,
LACRT, LAD1, LAIR1, LAMA1, LAMC1, LANCL2, LAP3, LARP1B, LARP4, LARP6, LARP7, LATS1, LCP2, LDLRAP1, LENG1, LETM2, LETMD1, LFNG, LGALS2, LGALS3, LIG3, LIMA1, LIMCH1, LIMD1, LIMK1,
LIMS2, LIN7A, LINGO2, LIPT1, LLPH, LMAN1, LMCD1, LMX1B, LNX1, LPAR3, LPL, LRP1, LRP1B, LRP2, LRRC1, LRRC42, LRRC59, LRRC8D, LSM6, LSMEM1, LSMEM2, LUC7L2, LURAP1L, LY86, LYPLA2,
LYRM7, MAB21L2, MACROH2A1, MAD2L1, MAG, MAGEA4, MAGEH1, MAIP1, MAK, MAP1LC3A, MAP2, MAP2K3, MAP2K4, MAP3K11, MAP3K5, MAPK10, MAPK11, MAPK13, MAPK7, MAPK8, MAPK8IP1, MAPK8IP2, MAPK9, MAPKAPK3, MAPRE1,
MAPRE2, MAPT, MARCHF10, MARCHF3, MARS2, MAST1, MAST2, MAT2B, MB, MBD1, MBNL1, MBP, MCC, MCEE, MCFD2, MCM10, MCM2, MCM5, MCM7, MCTP2, MDM2, MDM4, MED11, MED12, MED19,
MED23, MED24, MED30, MED4, MED8, MED9, MEF2D, MEIS2, MEOX1, MESD, MEST, METAP2, METTL16, METTL25, METTL2B, METTL8, MICU1, MIER1, MISO1, MITF, MKKS, MKNK1, MLLT3, MLLT6, MLX,
MMGT1, MMP12, MND1, MOB1A, MOB1B, MOB3A, MOB3C, MOBP, MOGAT3, MORF4L1, MPG, MPI, MPP3, MPV17L, MRAP2, MRM3, MROH8, MRPL1, MRPL10, MRPL11, MRPL19, MRPL20, MRPL24, MRPL27, MRPL28,
MRPL3, MRPL34, MRPL35, MRPL48, MRPL49, MRPL52, MRPL53, MRPL58, MRPS18A, MRPS2, MRPS24, MRPS6, MRRF, MS4A2, MSI1, MSL3, MSMB, MSTN, MTCP1, MTFMT, MTG1, MTMR14, MTRES1, MTRFR, MUCL3,
MVB12A, MX1, MXD1, MXI1, MYBBP1A, MYH9, MYL1, MYL10, MYL5, MYOT, MYOZ1, MZT2A, NAA25, NAA80, NAAA, NAALADL2, NAE1, NAGA, NAPA, NAPG, NARF, NAT2, NAV1, NBPF3, NCBP3,
NCSTN, NDEL1, NDP, NDUFA2, NDUFA5, NDUFAF7, NDUFB1, NDUFB3, NDUFB6, NDUFS2, NDUFS4, NECAB1, NECAB3, NECAP1, NECAP2, NEDD8, NEDD9, NEFL, NEIL1, NEK11, NELFA, NF1, NFKB1, NFKB2, NFKBIB,
NFYA, NGFR, NGLY1, NID1, NKIRAS1, NLN, NLRP2, NME3, NME6, NME8, NMNAT1, NMNAT2, NMRK1, NMRK2, NMT2, NNAT, NNMT, NOB1, NOC2L, NOL11, NOL12, NOL7, NOLC1, NOP16, NOS1AP,
NOS3, NOTCH1, NOVA1, NPL, NPM1, NR1D1, NR1H3, NRIP1, NSD2, NSF, NSRP1, NTM, NTMT1, NTRK3, NUAK1, NUAK2, NUDT16L1, NUDT9, NUMB, NUMBL, NUP50, NUP62CL, NUSAP1, NXF2B, NXPE3,
NXT2, OARD1, OAS2, OCEL1, OCIAD2, ODAM, ODF2, ODF2L, ODF4, OLFM1, OLFM3, OLFM4, OLFML2A, OPA1, OPA3, OR2W1, OR4D6, OR7A5, ORC3, ORC4, ORC6, ORMDL1, ORMDL3, OSBPL11, OSBPL5,
OSM, OSTF1, OTUB2, OTX2, OXSM, OXSR1, P2RX6, P2RY2, P4HB, PABIR1, PABPC3, PACRG, PADI4, PAEP, PAGR1, PAIP2, PAK1, PAK2, PAK4, PAK6, PAPSS2, PARD6B, PARP15, PARP3, PARVA,
PARVG, PASD1, PATL1, PAXIP1, PAXX, PBRM1, PCBD1, PCBD2, PCBP1, PCDHA7, PCDHGA12, PCDHGC3, PCDHGC5, PCIF1, PCK1, PCK2, PCOLCE, PCYT1B, PDAP1, PDCD7, PDE1A, PDE4D, PDE6H, PDIA3, PDK3,
PDPK1, PDS5B, PDSS2, PDYN, PDZD4, PDZD9, PDZK1, PELI3, PEX2, PFKFB1, PFKL, PGAM1, PGM1, PGM3, PHACTR4, PHAF1, PHF20L1, PHF7, PHF8, PHGDH, PHLDA1, PHLDA3, PHYH, PHYHD1, PI4K2A,
PIBF1, PIGG, PIGO, PIK3R2, PIK3R5, PIKFYVE, PIM1, PIMREG, PIN1, PIP4K2C, PIP5K1A, PITRM1, PKM, PKNOX1, PLA1A, PLA2G4C, PLA2G4D, PLAAT1, PLAAT5, PLBD1, PLCD1, PLCD4, PLEKHF2, PLEKHG2, PLEKHJ1,
PLEKHO2, PLIN3, PLK1, PLK2, PLPP3, PLRG1, PLS3, PLSCR1, PNKD, PNKP, PNMA8A, PNPO, POGK, POGZ, POLA2, POLD3, POLDIP2, POLE3, POLH, POLI, POLL, POLR2F, POLR2K, POLR3C, POMC,
POMZP3, PON2, POP7, POU2AF2, POU2F1, PP2D1, PPAN, PPARG, PPFIBP2, PPHLN1, PPIA, PPID, PPIL2, PPP1CC, PPP1R14A, PPP1R17, PPP1R3C, PPP1R8, PPP2R5C, PPP2R5E, PPP3CC, PPP5C, PPP6R2, PQBP1, PRAM1,
PRDX2, PRDX5, PRICKLE2, PRKAB1, PRKCD, PRKCG, PRKCI, PRKCSH, PRKN, PRKRIP1, PRMT2IP, PRNP, PROSER2, PRPF38A, PRPF4, PRPSAP2, PRR14, PRR15, PRR16, PRRC1, PRRC2B, PRSS1, PRSS2, PRSS23, PRSS3,
PRSS33, PRXL2A, PSAT1, PSEN1, PSEN2, PSENEN, PSMA1, PSMA5, PSMA7, PSMB4, PSMB6, PSMC1, PSMD11, PSMD4, PSMD5, PSME1, PSME2, PSRC1, PTBP1, PTBP3, PTGDR, PTGER2, PTGIS, PTGR3, PTK2,
PTK6, PTMS, PTP4A1, PTPA, PTPN12, PTPN7, PTPRO, PTTG2, PUS7L, PUSL1, PWP1, PYCR2, PYM1, PYROXD1, QARS, QKI, QPCTL, QTMAN, R3HDML, RAB10, RAB11B, RAB14, RAB1B, RAB26, RAB27A,
RAB28, RAB2B, RAB35, RAB38, RAB39A, RAB3A, RAB3D, RAB40B, RAB43, RAB5C, RAB6B, RAB7B, RAB8B, RABL3, RAD51AP1, RAD51C, RAI2, RALGPS1, RANBP9, RAP1B, RAPGEFL1, RASA1, RASA3, RASGRP2, RASGRP3,
RASL10B, RASL11B, RASL12, RASSF3, RASSF8, RBCK1, RBM39, RBM42, RBM4B, RBM8A, RBPJ, RBPJL, RBX1, RCAN1, RCBTB1, RCOR3, RD3, REG1A, RELA, RETREG1, RETSAT, RFWD3, RGL1, RGS1, RGS10,
RGS14, RGS18, RGS3, RGS5, RIMS4, RING1, RIOK1, RIOK2, RIOX2, RIT2, RLBP1, RMND5A, RNASE11, RNF11, RNF115, RNF138, RNF151, RNF183, RNF185, RNF2, RNF32, RNF34, RNF41, RNPC3, ROCK2,
ROPN1L, ROR1, RP9, RPA2, RPA4, RPAP3, RPF2, RPL12, RPL23, RPL30, RPL31, RPL34, RPL36, RPL37, RPL37A, RPL3L, RPL41, RPS10, RPS11, RPS12, RPS14, RPS16, RPS18, RPS19, RPS20,
RPS21, RPS25, RPS26, RPS27A, RPS6KA5, RPS6KA6, RPS6KB1, RPS9, RPUSD2, RRAGB, RRP15, RSPH10B2, RSPH3, RSRC2, RSU1, RTF1, RTKN, RTL8A, RTL8C, RUFY3, RUSC1, RUVBL2, RWDD2B, RXFP3, S100A16,
S100A8, SAE1, SAMHD1, SANBR, SAR1A, SART1, SASH3, SAXO4, SCAMP3, SCD, SCEL, SCO2, SCYL1, SDC1, SDF2, SDF2L1, SDF4, SEC24C, SECISBP2, SEL1L, SENP1, SENP2, SEPTIN1, SEPTIN12, SEPTIN5,
SEPTIN9, SERAC1, SERBP1, SERF1A, SERP1, SERPINA3, SERPINB2, SERPIND1, SERTM1, SET, SETBP1, SETD3, SF3A3, SF3B2, SGCG, SGK2, SGK3, SH2D1B, SH3BGRL3, SH3BP5, SH3GL2, SH3GLB1, SH3RF2, SHC1, SHC3,
SHMT2, SHOC2, SIGIRR, SIK2, SIRT5, SIRT7, SIVA1, SIX2, SKA3, SKAP1, SKAP2, SLAIN2, SLC17A5, SLC1A1, SLC22A6, SLC2A2, SLC35B1, SLC38A2, SLC40A1, SLC41A3, SLC48A1, SLC4A1AP, SLC68A1, SLC7A1, SLCO2B1,
SLFNL1, SLX4, SMAD1, SMAD3, SMAD4, SMAP1, SMARCB1, SMG5, SMIM11, SMTNL2, SMURF1, SMYD3, SNAI2, SNAP25, SNCA, SNCB, SND1, SNRNP35, SNRNP40, SNRNP70, SNURF, SNX1, SNX21, SOCS3, SOCS5,
SOD2, SOX5, SOX7, SP140L, SP2, SPAG6, SPANXN3, SPART, SPATA2, SPATA4, SPATA46, SPATA7, SPATS2, SPC24, SPEG, SPIC, SPINK6, SPINT2, SPMIP4, SPMIP9, SPON1, SPRR4, SPSB2, SPTAN1, SPZ1,
SRARP, SRPK1, SRPK2, SRR, SRRM2, SRRT, SRSF1, SRSF3, SRSF6, SRSF8, SRSF9, SSB, SSBP3, SSH3, SSTR2, ST3GAL6, STAC, STARD10, STAT5B, STAU1, STEEP1, STIP1, STK11, STK17B, STK25,
STK33, STK40, STN1, STOML1, STOML2, STOML3, STRIP2, STUB1, STX11, STXBP1, SUB1, SULF1, SUMO1, SUN1, SUN5, SUPT4H1, SURF2, SUSD3, SYCP2L, SYF2, SYK, SYNCRIP, SYNJ2BP, SYT17, SYT6,
SYVN1, TAB2, TACO1, TAF11, TAF1B, TAF6, TAF7L, TAF9, TAF9B, TAFA4, TAGLN2, TANK, TAP2, TARBP2, TARDBP, TASP1, TBC1D10C, TBC1D20, TBC1D21, TBC1D7, TBC1D9B, TBCC, TBCD, TBCK, TBK1,
TBPL1, TBX22, TCEA1, TCEA2, TCEAL2, TCEAL8, TCEANC, TCEANC2, TCF19, TCL1B, TCN2, TCP10L, TCP10L3, TCP11, TCP11L1, TCP11L2, TEK, TEPSIN, TERB2, TET3, TEX2, TEX44, TEX56P, TFPI, TFPT,
TGFB1, TGFB2, TGFBR2, TGIF1, TGM2, THAP3, THAP4, THAP7, THBS1, TICRR, TIGAR, TIGD1, TIMM17B, TIMMDC1, TIPE1, TIPIN, TIPRL, TIRAP, TK1, TLE3, TLL1, TM2D1, TMA16, TMA7, TMCC2,
TMEM126B, TMEM175, TMEM183A, TMEM255A, TMEM267, TMEM35A, TMEM53, TMEM97, TMOD2, TMOD4, TMUB1, TMX3, TNFRSF14, TNFRSF21, TNFSF13B, TNFSF14, TNIP2, TNNT2, TOB1, TOM1, TOM1L2, TOMM5, TOP1, TOX2, TP53BP2,
TP53TG5, TPD52L2, TPD52L3, TPH1, TPI1, TPMT, TPPP, TPRA1, TPT1, TRAF6, TRAIP, TRAM1, TRAP1, TRAPPC2L, TRAPPC3, TRAPPC4, TRDMT1, TRIB2, TRIB3, TRIM16, TRIM39, TRIM40, TRIM41, TRIM44, TRIM47,
TRIM52, TRIM63, TRIM69, TRIML1, TRIR, TRMT1L, TRMT2A, TRPT1, TRUB1, TSKS, TSLIG2, TSLP, TSNAXIP1, TSPAN13, TSPAN5, TSPY2, TSPYL1, TSSC4, TSSK2, TSSK6, TTC23, TTK, TTLL6, TTLL7, TTPA,
TUBB, TUT7, TWF1, TXNDC5, UBAC1, UBB, UBC, UBE2E2, UBE2G1, UBE2M, UBE2S, UBE3A, UBE3C, UBL3, UBL4A, UBQLN1, UBXN10, UBXN6, UBXN7, UCHL1, UCHL5, UGCG, UGGT2, UGT1A10, ULK4,
UNG, UPF3A, URI1, USE1, USF1, USP12, USP2, USP39, USP48, USP5, USP6, USP6NL, UTP23, UTP25, UTP4, UXT, VAC14, VAMP3, VAPA, VASH2, VAT1L, VCY, VDAC1, VDAC2, VHL,
VIM, VIPR2, VMA22, VPS29, VPS33B, VPS35, VPS37A, VPS37C, VPS41, VSIG4, VTA1, VTN, VWA5A, WAC, WARS1, WARS2, WASL, WDR45, WDR45B, WDR5, WDR88, WDR89, WNT4, WWC3, XAF1,
YAE1, YPEL3, YTHDF2, YWHAB, YWHAG, YWHAZ, YY1, ZAP70, ZBED8L, ZC2HC1A, ZC3HAV1, ZC3HAV1L, ZC3HC1, ZCCHC12, ZCCHC17, ZCCHC8, ZDHHC23, ZDHHC7, ZEB2, ZFAND5, ZFC3H1, ZFP36, ZFYVE1, ZFYVE16, ZFYVE27,
ZHX2, ZKSCAN1, ZMAT3, ZMAT4, ZMYM3, ZMYM5, ZNF2, ZNF22, ZNF23, ZNF322, ZNF343, ZNF35, ZNF365, ZNF410, ZNF483, ZNF574, ZNF581, ZNF622, ZNF684, ZNF706, ZNF740, ZNF75A, ZNF839, ZRSR2, ZSCAN1,
ZSCAN16, ZSCAN18, ZSCAN5A, ZW10, ZWINT, ZXDC
